Cell type: Immune cells, Ovary
Species: Mus musculus
Database: singleCellBase
Papers: Progesterone Receptor Serves the Ovary as a Trigger of Ovulation and a Terminator of Inflammation
Tissue: Ovary

Markers, PMID 32294429 (1):
- Ptprc (protein tyrosine phosphatase receptor type C)
